Transcription factor: Ar (androgen receptor) (part 4 of 4)
Species: Mus musculus
Database: UniBind robust binding sites
Method: ChIP-seq peaks with a well-placed motif match, within 1000 bases of a transcription start site; from most of the collection's experiments

Genes with a site, most supported first, continued:
Gm37136, Nceh1, Fndc3b, Tnik, Eif5a2, 1700112D23Rik, Rpl22l1, ENSMUSG00000103827, Actl6a, Ndufb5, Mrpl47, Ttc14, Dnajc19, Mccc1, Mccc1os, Acad9, Zfp267, Ccna2, Bbs7, ENSMUSG00000083353, Gm23796, Intu, Hspa4l, Mfsd8, Abhd18,
Gm2011, Larp1b, 2400006E01Rik, Gm38047, Gm2328, Ndufc1, Setd7, ENSMUSG00000104075, ENSMUSG00000103284, Gm37170, Cog6, Nhlrc3, Proser1, Gm5641, Rfxap, Rnf13, Igsf10, Gm37589, ENSMUSG00000102667, B430305J03Rik, ENSMUSG00000103905, Vmn2r-ps13, Ssr3, ENSMUSG00000048916, Mir8120,
Lekr1, ENSMUSG00000103620, Gm17952, Mlf1, Gm17402, Rarres1, Mfsd1, Gm35584, Gm17213, B3galnt1, Gm6631, Gm37256, Rapgef2, 6430573P05Rik, Etfdh, 4930579G24Rik, Gm26420, Mir7010, Npy2r, Rbm46, Lrat, Rbm46os, Plrg1, Dchs2, Tlr2,
Mnd1, Fbxw7, Gatb, ENSMUSG00000085527, Lrba, Etv3, Arhgef11, ENSMUSG00000093230, Nes, Gpatch4, Mef2d, Cct3, Tsacc, Smg5, Mex3a, Ubqln4, Lamtor2, Rit1, Ash1l, Dap3, Hcn3, Scamp3, Thbs3, Trim46, Slc50a1,
Efna1, Efna3, Efna4, ENSMUSG00000097004, Adam15, Lenep, Pygo2, Ube2q1, 4632404H12Rik, Ltap1, Gm53012, Slc39a1, Ilf2, S100a14, ENSMUSG00000105819, ENSMUSG00000104135, S100a11, Them4, Selenbp1, ENSMUSG00000087660, Vps72, Sema6c, Mindy1, Anxa9, Setdb1,
Gm42672, Ensa, Anp32e, Otud7b, Mtmr11, Sf3b4, ENSMUSG00000097204, Bola1, H2bc21, H2ac20, Gm15444, ENSMUSG00000106431, H2ac18, Gm20634, ENSMUSG00000105610, Gm42743, Gm20628, H2bc18, ENSMUSG00000087610, Lix1l, Rbm8a, 6330549D23Rik, Pex11b, Gm42957, Pias3,
Rnf115, Polr3c, 4930442L01Rik, Acp6, Pde4dip, Gm5544, Gm42821, Wars2, Spag17, Gm42941, Vangl1, ENSMUSG00000089916, Dennd2c, Bcas2, Trim33, Magi3, ENSMUSG00000105659, ENSMUSG00000089999, Mov10, Gm42659, Ddx20, Gm43329, Wdr77, Atp5pb, Gm42890,
Lrif1, A630076J17Rik, Prok1, Lamtor5, Slc16a4, Rbm15, ENSMUSG00000106359, ENSMUSG00000089664, Gstm2, Gstm4, Ampd2, Sort1, Gm22942, Gm23336, ENSMUSG00000088185, Gm43435, Wdr47, Prpf38b, Ntng1, Olfm3, Extl2, Slc30a7, ENSMUSG00000106125, Agl, Snx7,
Rwdd3, Alg14, ENSMUSG00000084674, Slc44a3, A530020G20Rik, Abcd3, Arhgap29, Abca4, Gclm, ENSMUSG00000057359, ENSMUSG00000105057, Bcar3, Fnbp1l, Gm43744, ENSMUSG00000104670, Camk2d, ENSMUSG00000086679, Alpk1, Fam241a, Enpep, Egf, Gar1, Lef1, Lef1os1, Npnt,
Ints12, Gstcd, Cxxc4, Tacr3, Bdh2, Ube2d3, 4930539J05Rik, Slc39a8, Ddit4l, H2az1, ENSMUSG00000105676, 4930579F01Rik, Gm16559, Eif4e, Gtf2b, Pkn2, 9530052C20Rik, Gm43646, Gm33651, Gm43616, Sh3glb1, Odf2l, Col24a1, ENSMUSG00000105619, Bcl10,
2410004B18Rik, Dnai3, ENSMUSG00000077892, ENSMUSG00000048652, Gm43573, Ptgfr, Dnajb4, ENSMUSG00000090163, Gm43400, Slc44a5, Cryz, Tyw3, Lrriq3, Fpgt, Negr1, ENSMUSG00000085084, Ankrd13c, Lrrc40, Gm43362, Gm43487, Depdc1a, Tmem68, Tgs1, Plag1, Penk,
ENSMUSG00000085996, Fam110b, Nsmaf, 8430436N08Rik, Chd7, ENSMUSG00000085558, Mir684-2, Trp53inp1, Dpy19l4, Rad54b, ENSMUSG00000080663, Pdp1, 1700123M08Rik, ENSMUSG00000085027, Cibar1, Gm11844, Tmem64, Decr1, Osgin2, Mmp16, Cpne3, Ggh, Nkain3, Fbxl4, Fut9,
Gm11915, Casp8ap2, Gm11943, Pm20d2, Pnrc1, Slc35a1, Zfp292, Gm12384, Aco1, Ndufb6, Dnaja1, Mir207, Smu1, ENSMUSG00000056412, Rpp25l, Sigmar1, Galt, Fancg, ENSMUSG00000096974, Gm23709, Atp8b5, Rusc2, Tesk1, Or13j1, Ccin,
Zcchc7, Polr1e, Trmt10b, Dcaf10, Tdrd7, Trim14, Gm16731, Coro2a, Tbc1d2, Galnt12, ENSMUSG00000098518, Erp44, Invs, ENSMUSG00000081770, Zfp189, Mrpl50, Pgap4, Rnf20, Fktn, ENSMUSG00000089621, Ctnnal1, Gm12530, Ptgr1, Ptbp3, ENSMUSG00000046145,
Gm12543, ENSMUSG00000081053, Slc31a1, Fkbp15, Wdr31, ENSMUSG00000085223, ENSMUSG00000086139, Tnfsf15, Megf9, Rasef, ENSMUSG00000085034, Kdm4c, ENSMUSG00000085482, Ptprd, Snapc3, Psip1, Bnc2, Rps6, Acer2, Focad, Hacd4, Ifne, ENSMUSG00000087659, Tusc1, Mysm1,
ENSMUSG00000086251, Jun, Cyp2j11, Cyp2j6, Cyp2j5, ENSMUSG00000085710, Tm2d1, ENSMUSG00000088548, Patj, Usp1, Ube2uos, Cachd1, Jak1, Gm24869, Gm12710, Oma1, Dab1, Prkaa2, Ttc22, 4933424M12Rik, Magoh, Czib, Zyg11a, Coa7, Tut4,
Orc1, Prpf38a, Cc2d1b, Gm12743, Txndc12, Btf3l4, Kti12, Osbpl9, Eps15, Bend5, Gm28864, Foxd2, Foxd2os, Cmpk1, Gm24045, Stil, Pdzk1ip1, Cyp4a31, Efcab14, Mob3c, Dmbx1, Faah, Lrrc41, Uqcrh, Lurap1,
ENSMUSG00000028700, ENSMUSG00000028698, Nasp, Akr1a1, Urod, Kif2c, ENSMUSG00000096280, Eri3, Tmem125, Slc2a1, Mir1957a, P3h1, AU022252, Ybx1, Gm37817, Ppcs, Zmynd12, Guca2b, Edn2, Gm8439, Rlf, 9530002B09Rik, Ppie, Rragc, Gm12905,
ENSMUSG00000086087, Pou3f1, ENSMUSG00000098760, Utp11, Mtf1, Yrdc, 1110065P20Rik, Meaf6, Gm12932, Mrps15, Lsm10, Stk40, Mnmip1, Thrap3, Ago3, Ago1, Gm25600, Gjb4, Srsf4, Gm12992, Epb41, ENSMUSG00000070717, Taf12, Snora16a, Snhg12,
ENSMUSG00000105911, Trnau1ap, Xkr8, Gm22767, Ppp1r8, Stx12, Gm13033, Fam76a, Ahdc1, Tmem222, Gpatch3, Gpn2, Sfn, Pigv, Arid1a, Gm12985, Rps6ka1, Dhdds, Gm13061, Cep85, Stmn1, ENSMUSG00000092812, Mtfr1l, Rsrp1, Gm12982,
ENSMUSG00000085002, Srrm1, Il22ra1, Pithd1, Eloa, Id3, Luzp1, ENSMUSG00000101493, Eif4g3, Kif17, Mul1, Tmco4, Ubr4, Klhdc7a, Mir2139, Arhgef10l, ENSMUSG00000086159, Rcc2, Arhgef19, Gm13074, ENSMUSG00000048406, Slc25a34, Plekhm2, Fhad1, ENSMUSG00000081838,
Aadacl4fm4, Gm38074, Srm, Spsb1, Phf13, Zbtb48, Acot7, Icmt, A430005L14Rik, Dffb, Cep104, Wrap73, Arhgef16, Prxl2b, Plch2, Ski, Prkcz, Gabrd, ENSMUSG00000082429, Slc35e2, Cdk11b, Gm16023, Mib2, Ssu72, Tmem240,
1500002C15Rik, Ccnl2, Aurkaip1, Ints11, Cptp, C1qtnf12, Tnfrsf18, ENSMUSG00000096042, Cdk6, Pex1, Rbm48, Akap9, Gm43112, Cldn12, Gtpbp10, Gm43219, Steap1, Sri, Dbf4, Slc25a40, Crot, ENSMUSG00000099209, Gm37153, Tmem243, Gm21083,
Sema3c, Magi2, Phtf2, Tmem60, Psmc2, Dnajc2, ENSMUSG00000090197, ENSMUSG00000088359, Gm43566, ENSMUSG00000086697, Gm55896, Snhg26, Hycc1, Kcnh2, Abcb8, Agap3, ENSMUSG00000104190, Smarcd3, Kmt2c, 1700096K18Rik, Xrcc2, Speer4a1, Gm26608, Insig1, Cnpy1,
Rnf32, ENSMUSG00000101678, Gtf3c2, Zfp513, Ift172, Zfp512, ENSMUSG00000106950, Fosl2, ENSMUSG00000107220, Ppp1cb, Gm43852, Prr14l, Ywhah, Uvssa, Fam53a, ENSMUSG00000097271, Tmem129, Tacc3, Nsd2, Nelfa, Mxd4, Gm43458, Rnf4, Fam193a, Tnip2,
Gm42867, Slc75a1, Htt, Rgs12, Mir3097, Hgfac, Ablim2, Afap1, H2af-ps1, Cfap184, Gm24878, Man2b2, Wfs1, Stx18, 4930513D17Rik, Hs3st1, Cpeb2, Gm42555, Fgfbp1, Gm42966, Lap3, Fam184b, 9630001P10Rik, Lcorl, ENSMUSG00000105459,
Gm43176, Sod3, Sepsecs, Stim2, Pcdh7, 4932441J04Rik, Pgm2, ENSMUSG00000097668, Fam114a1, Mir574, Gm43290, Gm43552, ENSMUSG00000107195, N4bp2, ENSMUSG00000106978, Gm43769, Nsun7, Apbb2, Slc30a9, Atp8a1, Gm5108, Yipf7, Gnpda2, Nfxl1, ENSMUSG00000106958,
Snora26, Dancr, Gm43416, Gm6116, Clock, Gm7467, Exoc1, Cep135, Spmap2l, Polr2b, Noa1, Epha5, Cenpc1, ENSMUSG00000106282, Uba6, Gm7337, ENSMUSG00000105576, Utp3, Grsf1, Dck, Slc4a4, Npffr2, Cox18, Gm19619, Rchy1,
Thap6, Sdad1, Stbd1, 2010109A12Rik, Ccni, Cxcl13, Gm43144, Cfap299, Bmp3, Lin54, ENSMUSG00000088742, Gm43510, Coq2, Abraxas1, Gm43514, Gpat3, Nkx6-1, Wdfy3, ENSMUSG00000106492, 4930429D17Rik, Gm42620, 1700016H13Rik, Hsd17b11, Pkd2, Gm43856,
Lrrc8d, ENSMUSG00000084878, Zfp326, Zfp644, Gm28039, Gm43423, Tgfbr3, Gm43592, Dr1, Pigg, Gm43081, Tmem175, Gak, Idua, Slc26a1, ENSMUSG00000093479, ENSMUSG00000098393, Zfp1007, A430073D23Rik, Chfr, Ankle2, ENSMUSG00000104970, Ddx51, Noc4l, Gm26079,
Ep400, Gm15559, Gm15988, Gm42780, Mn1, Cryba4, Tpst2, Tfip11, Grk3, Crybb3, Lhfpl7, Ficd, Kctd10, Ube3b, Fam222a, Trpv4, Oasl2, Oasl1, Gm13822, Cabp1, ENSMUSG00000094377, ENSMUSG00000096243, ENSMUSG00000086849, Prkab1, Hspb8,
ENSMUSG00000086047, Pebp1, Ksr2, Fbxo21, ENSMUSG00000088085, Gm26411, Hrk, Med13l, Tmem116, Erp29, Gm42866, Sh2b3, ENSMUSG00000104872, Ccdc63, Gm15481, Tctn1, Pptc7, Gm42830, Gm43360, Gm43361, Gm43301, Gm10064, P2rx4, Anapc5, Orai1,
ENSMUSG00000106555, Gm43412, Morn3, Gm43409, ENSMUSG00000094664, Bcl7a, ENSMUSG00000087336, Gm42908, Gm15751, Diablo, Gm49027, Gm24840, Gm43797, Gm42651, Kntc1, Rsrc2, Denr, Arl6ip4, Sbno1, ENSMUSG00000099144, Gm37415, Kmt5a, Rilpl2, Ddx55, Gm42839,
Gm32585, Scarb1, Slc15a4, Gm43474, Ran, Cct6a, Gm23245, Sumf2, Ndufa12-ps, Sbds, Tyw1, Caln1, Gm42589, Gm42588, Gm43483, Gtf2ird1, Gm42882, Mettl27, 9030607J07Rik, Cldn3, Abhd11, Gm43372, Tbl2, Bcl7b, Baz1b,
Por, Tmem120a, Styxl1, Mdh2, Hspb1, Ssc4d, Mir721, Gm38082, Fis1, Ufsp1, Mir8116, Srrt, ENSMUSG00000106058, Slc12a9, ENSMUSG00000106237, Epo, Gnb2, ENSMUSG00000090873, ENSMUSG00000029720, Fbxo24, Azgp1, Zfp113, Ap4m1, Mcm7, Zfp68,
Gm42815, Prkar1b, C130050O18Rik, Chlsn, Zfand2a, Ints1, Psmg3, Gm26938, ENSMUSG00000087248, Mad1l1, Snx8, Eif3b, Ttyh3, Gm43557, Foxk1, Ap5z1, Daglb, Rac1, Tecpr1, Gm43267, Bri3, Arpc1a, Pdap1, Bud31, Atp5mf,
Cdk8, ENSMUSG00000104845, Mtif3, Flt1, Pomp, Mtus2, Gm15721, Ubl3, Uspl1, Mm2pr, Wdr95, Hsph1, B3glct, Gm43598, Pds5b, Gm42642, Gm43197, Calcr, 4930528H21Rik, Casd1, Gm20619, Gm8676, Rpa3, Umad1, Gm45062,
Coxfa4, Smim30, 1110019D14Rik, Foxp2, Mdfic, Gm4876, Cav1, Met, Capza2, St7, ENSMUSG00000098525, ENSMUSG00000098567, ENSMUSG00000098874, ENSMUSG00000099244, Gm15593, Gm15594, Ing3, Fam3c, Aass, Cadps2, Wasl, ENSMUSG00000043340, Gm42547, Flnc, Tnpo3,
Smo, Ahcyl2, Nrf1, Rncr4, Ube2h, 1700095J07Rik, Zc3hc1, Tmem209, Ssmem1, Cep41, Mest, ENSMUSG00000098260, Chchd3, Akr1b1, Akr1b7, Agbl3, Gm13862, Fam180a, Gm7463, Trim24, D630045J12Rik, Klrg2, Hipk2, Kdm7a, Gm49041,
Ndufb2, Gm16272, Tmem178b, Gm26833, Ssbp1, Trbv13-2, Trbv31, Trpv6, Kel, Tcaf3, Or2f1, Tpk1, Gm43870, ENSMUSG00000107853, Ezh2, Pdia4, Zfp282, Zfp212, Zfp956, Zfp746, Krabd3, Gm16630, Repin1, Gm44965, AI854703,
Gimap8, ENSMUSG00000044867, Gpnmb, Ccdc126, Gsdme, Osbpl3, Cycs, 5430402O13Rik, Gm44402, ENSMUSG00000085412, Hoxa5, Jazf1, Tril, Gm16499, Prr15, Wipf3, Plekha8, ENSMUSG00000108283, Znrf2, Gm22493, Avl9, Kbtbd2, ENSMUSG00000108080, Nt5c3, ENSMUSG00000108260,
ENSMUSG00000107627, Pyurf, Lancl2, Vopp1, Gprin3, Atoh1, Ndnf, Gng12, ENSMUSG00000053442, A430010J10Rik, Igkv4-72, Chmp3, ENSMUSG00000107406, Kdm3a, Tmem150a, Sh2d6, Retsat, Elmod3, Gm38114, Gm29005, Gcfc2, Mrpl19, Gm44202, Gm15864, Tlx2,
Pcgf1, ENSMUSG00000079511, Ccdc142, Mrpl53, ENSMUSG00000087578, Mogs, Mthfd2, Bola3, Tet3, B230319C09Rik, Ankrd53, 1700124L16Rik, Nagk, Paip2b, Sfxn5, Dusp11, 4930553P18Rik, C87436, A430078I02Rik, Gm28720, Gm43936, Pcbp1, Gm44416, Isy1, Copg1,
Eefsec, ENSMUSG00000107561, Sec61a1, Gm44430, Gm44001, Gm44207, Plxna1, Chchd6, Chst13, Gm44117, ENSMUSG00000089781, Iqsec1, ENSMUSG00000097693, 1810044D09Rik, Tmem43, Chchd4, Gm45215, Slc6a6, Ccdc174, Gm44712, Nr2c2, Arl6ip5, Mitf, Foxp1, ENSMUSG00000088699,
Gm20696, Eif4e3, Rybp, Ppp4r2, ENSMUSG00000097834, Arl8b, ENSMUSG00000100219, ENSMUSG00000094189, Setd5, Brpf1, Gm43935, Ogg1, Gm15492, Tada3, Arpc4, Il17re, Ghrl, Gm44053, Tamm41, Pparg, Tsen2, Tmem40, Tmcc1, Marchf8, Gm44957,
Gm45083, Hnrnpf, Gm43863, Zfp9, Adipor2, Wnt5b, Erc1, Usp18, M6pr, Phc1, ENSMUSG00000089931, Foxj2, Gm26826, Gm44006, Pex5, Phb2, Emg1, Grcc10, Rnu7, Lrrc23, Spsb2, Cops7a, ENSMUSG00000065765, Iffo1, Mrpl51,
Ncapd2, Mir3098, Tnfrsf1a, Kcna5, Dyrk4, Cracr2a, ENSMUSG00000056771, Foxm1, Rhno1, Fkbp4, Gm10069, Clec1b, Gm44247, Etv6, 4933406J09Rik, Dusp16, Crebl2, Cdkn1b, Ddx47, Hebp1, Gm50630, ENSMUSG00000088409, Plbd1, H4c16, Gm43969,
Wbp11, BC049715, Art4, Eps8, Strap, Mgst1, Rergl, Gm44159, Aebp2, Gm30524, Gm30784, Slco1a6, Gys2, Kcnj8, Gm7457, Etfrf1, Dnai7, Gm43909, Tm7sf3, Caprin2, Tarm1, Tfpt, Prpf31, Cnot3, ENSMUSG00000085039,
Tmc4, Tsen34, Mboat7, Leng8, D030047H15Rik, Ppp1r12c, Tmem86b, Rpl28, Ube2s, Shisa7, Ssc5d, Sbk3, Eddm13, Peg3, Usp29, ENSMUSG00000098657, ENSMUSG00000098900, ENSMUSG00000110105, Zfp606, Zfp329, Zbtb45, Trim28, Chmp2a, Ehd2, Bicra,
Kptn, Tmem160, Psg16, Gm45219, Ceacam13, ENSMUSG00000109355, Mill2, Mypop, Six5, Fosb, Ercc1, Gm26852, Bloc1s3, Gemin7, Apoc2, Cblc, Gm44658, Pvr, ENSMUSG00000090075, Gm44651, Zfp180, ENSMUSG00000108567, Irgq, Gm53033, Phldb3,
Lypd3, ENSMUSG00000097215, Gm5893, Erf, Tgfb1, Axl, Cyp2f2, Rab4b, Mia, Gm21983, Snrpa, Actmap, ENSMUSG00000084974, Zfp780b, Timm50, Supt5, Rps16, ENSMUSG00000077711, Plekhg2, Zfp36, Gm44710, Mrps12, Sars2, Hnrnpl, Gm44702,
Ggn, Catsperg1, Zfp27, Mir7668, Zfp383, Zfp82, Zfp146, Gm5113, ENSMUSG00000093571, Nfkbid, Arhgap33, Hspb6, Proser3, Mir9769, Upk1a, Dmkn, Gm29439, Usf2, Gm17077, Scgb1b6-ps, Scgb2b7, ENSMUSG00000084296, Gm12760, Lsm14a, ENSMUSG00000086184,
ENSMUSG00000108732, Kctd15, Pepd, Cebpg, ENSMUSG00000108333, Cebpa, Gm45091, ENSMUSG00000097509, Dpy19l3, Tshz3, ENSMUSG00000108507, Uri1, ENSMUSG00000108332, Zfp715, ENSMUSG00000093639, Gm38999, Etfb, Etfbl, Zfp175, Zfp719, Klk2-ps, Klk1b7-ps, Klk1b2-ps, Klk1b11, Klk1b24,
Spib, Napsa, Kcnc3, ENSMUSG00000109491, Gm18256, Atf5, Nup62, Akt1s1, Tbc1d17, Mir707, Ptov1, Cpt1c, Rps11, Pih1d1, Aldh16a1, Kash5, Ppfia3, Mtag2, Gm45619, Kcna7, Ruvbl2, Bax, Plekha4, Ppp1r15a, Bcat2,
Lmtk3, Cyth2, Gm45444, Tmem143, Syngr4, Kcnj11, Saal1, Uevld, Spty2d1, Gm32031, Tmem86a, Gm45474, Zdhhc13, Htatip2, Prmt3, Ano5, Gm45001, Fancf, ENSMUSG00000099089, Herc2, Gm34121, Ube3a, ENSMUSG00000094304, Mtmr10, Gm45212,
Gm20457, Fan1, 1810049I09Rik, Tjp1, Tm2d3, Snrpa1, Gm44752, Lrrk1, Lysmd4, 1700112J16Rik, Lrrc28, Ttc23, Synm, Gm45102, ENSMUSG00000108828, Gm44692, ENSMUSG00000109021, Mctp2, Gm44725, Gm30075, ENSMUSG00000108812, ENSMUSG00000091890, ENSMUSG00000069196, Hapln3, Fanci,
Polg, ENSMUSG00000108599, Rhcg, Gm44974, Gm44951, Idh2, Ttll13, Ngrn, Vps33b, Prc1, Unc45a, Hddc3, Man2a2, Blm, Wdr73, Gm45718, Sec11a, Pde8a, Ap3b2, Whamm, ENSMUSG00000109194, Homer2, Ramac, Btbd1, ENSMUSG00000109383,
Stard5, Gm16638, Gm45838, Mesd, Gm49493, Fah, Ctsc, Rab38, Hikeshi, Gm45223, Ccdc90b, Ankrd42, Gm37008, Pcf11, Rab30, ENSMUSG00000074024, Gm45200, Ddias, Prcp, Tenm4, Gab2, Alg8, Rsf1, Aamdc, Clns1a,
Rsf1os2, Pak1, ENSMUSG00000097749, Tsku, Emsy, Gm44975, Rps3, Rnf169, Chrdl2, Kcne3, Relt, Arhgef17, Fchsd2, Atg16l2, Arap1, ENSMUSG00000110195, ENSMUSG00000110301, Lrrc51, Numa1, Rhog, Stim1, Rrm1, Or51r1, Trim68, Gm45527,
Or52b2, Cavin3, Gm45667, Gm45799, Cyb5r2, Lmo1, Snora3, Akip1, 4930431P19Rik, Nrip3, Dennd5a, Zfp143, ENSMUSG00000073867, Wee1, Galnt18, Usp47, Tead1, Spon1, Cyp2r1, 1110004F10Rik, ENSMUSG00000087621, Smg1, 4930583K01Rik, Syt17, Gde1,
Ccp110, Gm44550, Knop1, Iqck, Gm23321, Gm44588, ENSMUSG00000109478, Gm39079, Thumpd1, Rexo5, Eri2, ENSMUSG00000109445, Anks4b, Mosmo, ENSMUSG00000097343, Gm44901, ENSMUSG00000053081, Usp31, Scnn1b, Ubfd1, Ears2, Ndufab1, Dctn5, Palb2, Aqp8,
Kdm8, Katnip, Rabep2, Il27, Bola2, Slx1b, Gm44855, Fimp1, Tmem219, Cd2bp2, Mylpf, Tbc1d10b, Dctpp1, Zfp768, Zfp747l1, Zfp688, Rnf40, Cfap119, Zfp629, Stx4a, Zfp646, Prss36, Fus, ENSMUSG00000108696, Armc5,
Zfp696, Tgfb1i1, Tial1, Gm32816, Wdr11, Nsmce4a, Plekha1, ENSMUSG00000086108, Pstk, Oat, Fam53b, Eef1akmt2, Uros, Bccip, ENSMUSG00000109635, Dhx32, Gm24581, Ptpre, 5830432E09Rik, Mki67, Mgmt, 9430038I01Rik, Glrx3, Bnip3, Gm45613,
Mir6401, Utf1, Spef1l, Zfp511, Tubgcp2, Echs1, Mtg1, Or13a26, Bet1l, Ric8a, Gm45785, Pgghg, B4galnt4, Ptdss2, Sct, Tmem80, Deaf1, Cend1, Cd151, Gm10575, Gm45416, Ap2a2, Tollip, Ifitm10, H19,
Mir675, ENSMUSG00000098816, Ascl2, Cd81, R74862, Cars1, ENSMUSG00000086828, Mir6404, Ano1, Tpcn2, Rps23rg1, Camsap3, Xab2, Pet100, Gm49320, Ctxn1, Gm7461, Gm6410, ENSMUSG00000109566, Gm45075, Gm39128, Gm44801, Gm45044, 4833411C07Rik, 3930402G23Rik,
Irs2, Naxd, Cars2, ENSMUSG00000109986, Gm6524, F10, Proz, Cul4a, Pcid2, Upf3a, Fbxo25, Tdrp, Erich1, ENSMUSG00000074461, Gm45493, Defb40, Defb37, Defb34, ENSMUSG00000110542, Defa-ps11, Defb11, Gm36879, Atp7b, Alg11, Nek3,
Gm45453, Gins4, Golga7, Gm45412, Adam9, Tm2d2, Plekha2, ENSMUSG00000110148, Gm45237, Gm24992, Plpp5, Hgsnat, Fnta, Unc5d, Wrn, Purg, Ppp2cb, Ubxn8, Gsr, Rbpms, Dusp4, ENSMUSG00000110367, Mfhas1, Cldn23, Prag1,
Trmt9b, Sgcz, ENSMUSG00000110236, Triml1, Gm45542, Ccdc110, Lrp2bp, Ankrd37, Gm45255, Gm45244, Casp3, Primpol, ENSMUSG00000110374, Gm45481, Rwdd4a, Trappc11, Ing2, ENSMUSG00000074357, Cdkn2aip, Gm31786, ENSMUSG00000100706, Neil3, Fbxo8, Cep44, Sap30,
Hmgb2, Hpf1, Gm16179, 1700001D01Rik, Klhl2, ENSMUSG00000089305, Tmem192, Gm45242, Tma16, Nat1, Sh2d4a, Lpl, Atp6v1b2, Slc18a1, Zfp868, Atp13a1, Gmip, Cilp2, Gatad2a, Tmem161a, Homer3, Upf1, Comp, Klhl26, Rex1bd,
Kxd1, Ell, Gdf15, Pgpep1, Jund, ENSMUSG00000080058, Ifi30, ENSMUSG00000110575, Il12rb1, Map1s, Abhd8, Mrpl34, Dda1, Plvap, Mvb12a, Tmem221, ENSMUSG00000110462, Zfp617, Tpm4, Ap1m1, Cherp, Med26, Tmem38a, Gm7069, Lsm6,
Mmaa, ENSMUSG00000097174, Anapc10, Abce1, Noazfp, Tbc1d9, ENSMUSG00000074228, Scoc, Ndufb7, Pkn1, Misp3, Mir1199, Il27ra, Dcaf15, ENSMUSG00000080334, Gm37352, Cacna1a, Ier2, Nfix, Dand5, Gcdh, ENSMUSG00000003812, Hook2, Trir, Man2b1,
Cks1brt, Or7c19, 4921524J17Rik, 1700051O22Rik, Dnaja2, Itfg1, Phkb, Siah1a, ENSMUSG00000074178, Cnep1r1, Heatr3, ENSMUSG00000055968, Mir7071, Tent4b, Adcy7, Cyld, Gm45427, Crnde, Irx5, Mt2, Gm45774, ENSMUSG00000110524, Arl2bp, Cx3cl1, Katnb1,
Csnk2a2, Slc38a7, ENSMUSG00000077938, Gm45703, Cmtm4, Dync1li2, ENSMUSG00000110630, Pdp2, Gm33023, Ces2c, ENSMUSG00000089748, ENSMUSG00000110479, Tradd, Fbxl8, Tmem208, Fbxl9, Fhod1, Ctcf, Gfod2, Tsnaxip1, Ranbp10, Thap11, Pla2g15, Slc7a6, Smpd3,
Sntb2, Tmed6, Cyb5b, Ist1, Phlpp2, Gm17344, Zfp612, Vac14, Fcsk, Ddx19b, ENSMUSG00000092671, Clec18a, Fa2h, Cfdp1, Nudt7, Wwox, Maf, 1700030J22Rik, Bco1, Cmip, Plcg2, Mbtps1, Dnaaf1, Hsdl1, Meak7,
6430548M08Rik, Gins2, ENSMUSG00000097773, Zcchc14, Gm20406, Klhdc4, ENSMUSG00000077421, ENSMUSG00000097812, Slc7a5, ENSMUSG00000074052, Zfpm1, Il17c, Rnf166, Ctu2, Trappc2l, Galns, Gm10612, Gm45743, Ankrd11, 2810013P06Rik, ENSMUSG00000097637, Rab4a, Pgbd5, Agt, 2310022B05Rik,
Sprtn, Exoc8, Sipa1l2, Ntpcr, Kcnk1, ENSMUSG00000110498, Tomm20, Rbm34, Nrp1, Mir1903, Itgb1, Gm10722, Gm10715, Alkbh8, Gucy1a2, Kbtbd3, Aasdhppt, Mmp27, Gm47334, Ccdc82, Cep57, Gm47564, Fut4, Mre11a, Ankrd49,
Gm47154, Bkgd, Taf1d, Gm5119, Chordc1, Zfp266, Ppan, Gm24067, Gm23008, Dnmt1, Gm26592, Fdx2, Gm49373, Tyk2, Atg4d, ENSMUSG00000110915, Qtrt1, Gm16853, Yipf2, Timm29, Spc24, Dock6, Ccdc159, Tmem205, Ecsit,
ENSMUSG00000109765, Zfp809, Zfp810, Matcap2, ENSMUSG00000111507, Herpud2, Gm29642, Zbtb44, ENSMUSG00000111673, St14, Aplp2, ENSMUSG00000111166, Gm47481, Arhgap32, Kcnj1, Ets1, Gm47858, ENSMUSG00000089465, St3gal4, Srpra, Foxred1, Rpusd4, Sir2l1, Cdon, Hyls1,
Pate13, Pate9, Msantd2, Esam, Or8g52, ENSMUSG00000087047, Gm48288, Hspa8, Gm48740, Tbcel, Usp2, C1qtnf5, Gm10686, Nlrx1, Gm48604, Hinfp, Hyou1, ENSMUSG00000111088, Mir7085, Cenatac, Gm47204, Gm47205, Ddx6, Treh, Gm24166,
Atp5mg, ENSMUSG00000111082, Gm48529, Zpr1, Cadm1, Nxpe4, Rexo2, Zbtb16, Zw10, ENSMUSG00000105991, Ncam1, Plet1, Pih1d2, Nkapd1, Dixdc1, 2310030G06Rik, Cryab, Hspb2, Sik2, Zc3h12c, Gm33125, Gm47960, Poglut3, Atm, Cul5,
Gm16124, Elmod1, Acsbg1, Dnaja4, Skic8, Ireb2, Ube2q2, Etfa, ENSMUSG00000110989, Tspan3, Ptpn9, Sin3a, Man2c1, Man2c1os, Commd4, Mpi, Scamp2, Ubl7, Sema7a, Insyn1, Cd276, ENSMUSG00000103486, Neo1, Arih1, Hexa,
Gramd2a, Larp6, Gm5122, ENSMUSG00000111147, Paqr5, Pias1, Gm24526, Gm48193, Smad6, ENSMUSG00000093759, Tipin, Dis3l, Megf11, Hacd3, Gm16218, Pif1, Rbpms2, Zfp609, Trip4, Ciao2a, Fbxl22, Usp3, Gm10646, M5C1000I18Rik, C2cd4b,
Mir3109, Bnip2, Gm28731, Rnf111, Adam10, Polr2m, Gm37137, ENSMUSG00000099190, ENSMUSG00000098959, Mns1, Nedd4, Ccpg1, Pierce2, Pigb, Pigbos1, Myo5a, Myo5c, Scg3, Gclc, Gcm1, Cilk1, ENSMUSG00000065037, C920006O11Rik, Gm47430, Slc17a5,
Gm10635, Cox7a2, Cdc50a, 4930429F24Rik, Filip1, Gm20648, Myo6, Hmgn3, Gm29054, Ttk, Gm37941, Cyb5r4, Mrap2, Nt5e, Syncrip, Snhg5, Tmed3, Adamts7, Gm15493, Plscr4, Dipk2a, Gm47168, U2surp, Gm28424, Pls1,
ENSMUSG00000056418, ENSMUSG00000099049, Pxylp1, Nmnat3, Rbp1, Rbp2, Faim, Cep70, Gm38327, Mras, Cldn18, ENSMUSG00000101001, Ryk, Trf, Cdv3, Nphp3, Gm33054, Uba5, Acad11, Acp3, Atp2c1, Ppm1m, Poc1a, Rpl29, Pcbp4,
Gm28959, Parp3, Rrp9, Rad54l2, Manf, ENSMUSG00000090207, Mapkapk3, Cish, Gm17040, Nprl2, Cyb561d2, ENSMUSG00000102300, Rassf1, Hyal3, Slc38a3, Rbm6, Inka1, Gmppb, Apeh, Dag1, Nicn1, Usp4, Klhdc8b, Ccdc71, Qrich1,
Impdh2, Ndufaf3, ENSMUSG00000103103, Arih2, ENSMUSG00000025646, Plxnb1, Gm4644, Map4, Smarcc1, Ptpn23, Prss50, Gm10030, Rtp3, Ccrl2, 2900079G21Rik, Dync1li1, Cmtm6, Gm26962, ENSMUSG00000080636, ENSMUSG00000095467, ENSMUSG00000094630, Rbms3, Azi2, Ctdspl, Gm2415,
Gm16295, Exog, Scn5a, Gm49427, Slc25a38, Gm15566, Rpl14, Trak1, Cck, Higd1a, ENSMUSG00000111079, Ano10, Gm26797, Tcaim, Tmem42, Gm9856, Gm49323, Gm23323, Tmem158, Gm47162, Fyco1, Flicr, Rbm3, Rbm3os, Mid1ip1,
ENSMUSG00000082146, Atp6ap2, 1810030O07Rik, ENSMUSG00000065813, Slc9a7, Ndufb11, Rbm10, ENSMUSG00000092838, Dock11, Pgrmc1, Steep1, Rpl39, Upf3b, Stag2, Rab33a, Mbnl3, Ints6l, Htatsf1, Rbmx, Eola1, Hmgb3, Vma21, Fate1, Zfp185, Trex2,
Bcap31, Abcd1, Rpl10, Mir7091, Fam3a, G6pdx, Mpp1, Mtcp1, Brcc3, Cmc4, ENSMUSG00000081358, Pbsn, Gm14771, Tasl, Mageb7-ps, Eda2r, Il2rg, ENSMUSG00000092463, Gjb1, Gm23378, Gm14892, Rtl3, 2010106E10Rik, Tmem35a, Cenpi,
Zmat1, ENSMUSG00000083053, Morc4, Prps1, Acsl4, Gm15031, Ammecr1, Gm25429, ENSMUSG00000083823, Cnksr2, Reps2, ENSMUSG00000080394, Gm23786, Tceanc, Prps2, Arhgap6, Mid1, Gm15726, Asmt
